rno-miR-29c
Rattus norvegicus, miRecords validated targets

Validated targets (1):
- Tpm1 (tropomyosin 1): PMID 18258830
